# TGFBR1 (transforming growth factor beta receptor 1)

Organism: Homo sapiens
Source: KEA3, mentha library
Content: binding partners from mentha

Interacting proteins (78):
- ELAVL1 (ELAV like RNA binding protein 1)
- MAPK14 (mitogen-activated protein kinase 14)
- PIK3R1 (phosphoinositide-3-kinase regulatory subunit 1)
- USP15 (ubiquitin specific peptidase 15)
- FKBP1A (FKBP prolyl isomerase 1A)
- SMAD7 (SMAD family member 7)
- TRAF4 (TNF receptor associated factor 4)
- OCLN (occludin)
- RASSF1 (Ras association domain family member 1)
- PIK3R2 (phosphoinositide-3-kinase regulatory subunit 2)
- PAK1 (p21 (RAC1) activated kinase 1)
- TPM1 (tropomyosin 1)
- BAMBI (BMP and activin membrane bound inhibitor)
- STRAP (serine/threonine kinase receptor associated protein)
- ITGA5 (integrin subunit alpha 5)
- CLU (clusterin)
- AP2B1 (adaptor related protein complex 2 subunit beta 1)
- PARD6A (par-6 family cell polarity regulator alpha)
- NOTCH1 (notch receptor 1)
- SMAD6 (SMAD family member 6)
- EP300 (EP300 lysine acetyltransferase)
- SMAD2 (SMAD family member 2)
- FNTA (farnesyltransferase, CAAX box, subunit alpha)
- DLG5 (discs large MAGUK scaffold protein 5)
- YWHAZ (tyrosine 3-monooxygenase/tryptophan 5-monooxygenase activation protein zeta)
- ACVR1 (activin A receptor type 1)
- TGFB2 (transforming growth factor beta 2)
- ACVRL1 (activin A receptor like type 1)
- KCNK18 (potassium two pore domain channel subfamily K member 18)
- RANBP9 (RAN binding protein 9)
- SMURF1 (SMAD specific E3 ubiquitin protein ligase 1)
- PPP1R16B (protein phosphatase 1 regulatory subunit 16B)
- OTUB1 (OTU deubiquitinase, ubiquitin aldehyde binding 1)
- SKIL (SKI like proto-oncogene)
- USP4 (ubiquitin specific peptidase 4)
- DAB2 (DAB adaptor protein 2)
- ANK1 (ankyrin 1)
- HSPA4 (heat shock protein family A (Hsp70) member 4)
- SMAD4 (SMAD family member 4)
- SMURF2 (SMAD specific E3 ubiquitin protein ligase 2)
- USP11 (ubiquitin specific peptidase 11)
- EPHA2 (EPH receptor A2)
- NLGN3 (neuroligin 3)
- PEG10 (paternally expressed 10)
- CANX (calnexin)
- TRAF6 (TNF receptor associated factor 6)
- PSEN1 (presenilin 1)
- SNX6 (sorting nexin 6)
- TGFBRAP1 (transforming growth factor beta receptor associated protein 1)
- GOLT1B (golgi transport 1B)
- ITCH (itchy E3 ubiquitin protein ligase)
- LAMP1 (lysosome associated membrane protein 1)
- PPP2R2A (protein phosphatase 2 regulatory subunit Balpha)
- MYOC (myocilin)
- TGFBR2 (transforming growth factor beta receptor 2)
- HMMR (hyaluronan mediated motility receptor)
- BMPR2 (bone morphogenetic protein receptor type 2)
- APPL1 (adaptor protein, phosphotyrosine interacting with PH domain and leucine zipper 1)
- ENG (endoglin)
- SPTBN1 (spectrin beta, non-erythrocytic 1)
- TSC22D1 (TSC22 domain family member 1)
- SKI (SKI proto-oncogene)
- TGFB3 (transforming growth factor beta 3)
- SH3KBP1 (SH3 domain containing kinase binding protein 1)
- MAP3K7 (mitogen-activated protein kinase kinase kinase 7)
- CD44 (CD44 molecule (IN blood group))
- OXSR1 (oxidative stress responsive kinase 1)
- TAB2 (TGF-beta activated kinase 1 (MAP3K7) binding protein 2)
- CAV1 (caveolin 1)
- SMAD3 (SMAD family member 3)
- HSP90AA1 (heat shock protein 90 alpha family class A member 1)
- TOLLIP (toll interacting protein)
- MAP3K20 (mitogen-activated protein kinase kinase kinase 20)
- TGFB1 (transforming growth factor beta 1)
- CDC42 (cell division cycle 42)
- NRP1 (neuropilin 1)
- ARHGEF6 (Rac/Cdc42 guanine nucleotide exchange factor 6)
- FBXO34 (F-box protein 34)
